microRNA set: GO0008518 reduced folate carrier activity
Species: Homo sapiens
Database: miEAA, miRWalk GO mature

microRNAs (9):
hsa-miR-16-5p, hsa-miR-26b-5p, hsa-miR-93-5p, hsa-miR-98-5p, hsa-miR-122-5p, hsa-miR-125b-5p, hsa-miR-484, hsa-miR-215-5p, hsa-miR-192-5p
